Organism: Homo sapiens
Source: Harmonizome dataset DISEASES Text-mining Gene-Disease Association Evidence Scores
Set type: disease
Association: gene-disease associations from automated text-mining of biomedical literature
Measurement: association by text-mining

Genes (309):
SMPD1, NPC1, CD68, NPC2, LYZ, CD1A, CD207, SLC29A3, CD163, S100A9, ACP3, FSCN3, FSCN1, FSCN2, CHIT1, PGM1, HAVCR1, TNFRSF8, PTPRC, SMPD2, CD34, CD1C, NPB, AVP, CD4,
HEXA, CSF1R, FUT4, OAT, M6PR, UGCG, STAB1, NCAM1, RAB9A, IL1RN, FTL, FTH1, DEAF1, ARAF, CD79A, NPC1L1, STX11, ITGAM, CD1B, IL2RA, PPL, CSF2, ALPG, ALPP, ALPL,
ABCA1, GDI2, PLA2G15, SERPINA4, CRNN, COX6CP4, KIAA1549, CD7, TARM1, VEGFD, WDR76, HBA2, CD5, CD83, LCAT, GUSB, GBA1, HBA1, CSDE1, FXYD5, TIA1, CD101, APOD, CCNB3, SMUG1,
CTSE, IGKC, PCNA, MIR4315-1, MIR4315-2, TNF, MAP2K1, PRSS30P, CCL18, TFRC, ICAM1, SLC75A1, THY1, CD58, SH2D1A, CCR7, ENO2, CEACAM6, LCP1, ASAH1, VPS4A, AR, IL1B, UNC13D, GAA,
PSAP, IL1A, ITGAX, HRAS, ITGAL, SART3, SLC38A5, MMP12, SEBOX, CTSB, DSP, UGT8, TP53, IRX2, ALK, LY96, VIM, SEMA6A, AHSG, ARSH, FGR, CDH1, NF1, ITSN1, CCR6,
GALC, CXCL13, EVPL, HCRT, SLC5A7, IL2, GAL3ST1, MPO, ITGAD, CD38, IFNE, ITGA4, TNFAIP2, GLB1, GSN, CCL20, PHYH, MLANA, SCARB1, F8, LPA, NR1H2, APOE, TIMD4, IFNGR1,
SLC6A19, CD80, TMPRSS13, HMGCR, CRP, BIN2, PSMD4, SREBF1, GZMB, MRC1, CALB1, HSPBP1, PDGFB, ARSA, APOA1, ICAM3, GHRH, LDLR, PVALB, PIDD1, GFAP, INSIG1, SCARB2, POMC, CTSK,
CCL19, PROS1, SLC17A5, KRAS, CD36, CTSD, CDK5, SERPINB8, ABL2, CD86, GBE1, JMJD6, DCK, SERPINA1, LY75, NELFCD, CD209, DCD, B4GALNT1, SOAT1, GM2A, GRIA3, CTSS, IL6ST, BCL11B,
NFATC2, CAV1, MT3, LAMP1, CNP, RHCE, OSTC, GRIA4, ETFA, KIF11, IKBKG, NAGLU, TPP1, TRADD, APTX, NAGA, KLK8, SKAP2, PTGDS, RHD, SI, SORT1, FCER2, NR1H3, MITF,
FGF19, LMO2, LYVE1, SARS1, TPM3, CALD1, FBXO17, FOXO4, LONP1, KITLG, PRDM16, PAX5, HECA, ALYREF, PLIN2, IVL, BCL2A1, NHERF1, IL11, AVPR2, B3GAT1, ADRB1, GPR83, TRH, LDHAL6B,
TMC6, FOXP3, ANXA3, DUX4L8, BCOR, PAX2, CYS1, PGK1, CCNB1, THEM4, FABP3, DEK, LDHAL6A, CCR1, DUX4L6, EWSR1, CCL1, TCN2, PMEL, FGFR1, H3-7, CCL4, H3-3A, H3-3B, TNFRSF11B,
CST4, LPP, GRIA2, SIX3, TNFSF11, PTPN3, CCR3, CD40LG, PTGS1, LRP6, IFNA2, IL10, DSPP, S100B, JAG2, CD40, SPP1, HLA-A, ABCG5, CLDN5, POU5F1, CNOT2, UROS, SP100, HMGA2,
MKI67, CEACAM8, APOB, LDHC, WDFY2, HSPA4, RARA, STAR, GALNS

Gene set: histiocytosis
A lymphatic system disease that is characterized by an excessive number of histiocytes. (Human Disease Ontology, DOID_3405)
